EEA1 (Homo sapiens): relations recorded in curated interaction databases

EEA1 interacts with ABCE1 (IntAct/BioGRID) [PMID 29568061]; ACE2 (BioGRID) [PMID 34709727]; ADRB2 (BioGRID) [PMID 15944737]; AGR2 (BioGRID) [PMID 30575818]; AIF1L (BioGRID) [PMID 35271311]; ALS2 (IntAct) [PMID 21300063]; ANKFY1 (BioGRID) [PMID 34079125]; APOA1 (IntAct) [PMID 33845483]; APPL1 (IntAct/BioGRID) [PMID 29568061]; ATP6V1A (BioGRID) [PMID 35831314]; BAP1 (BioGRID) [PMID 35446349]; BET1 (BioGRID) [PMID 33961781]; BIRC3 (BioGRID) [PMID 30948266]; BMI1 (IntAct/BioGRID) [PMID 24457600, 34316702]; BMP1 (IntAct/BioGRID) [PMID 28514442]; BRK1 (BioGRID) [PMID 33961781]; CAPN7 (IntAct) [PMID 24953135]; CAPZB (BioGRID) [PMID 35271311]; CCDC8 (BioGRID) [PMID 24711643]; CDC73 (BioGRID) [PMID 18687124]; CEACAM16 (BioGRID) [PMID 33961781]; CFTR (IntAct/BioGRID) [PMID 23686137, 29924966, 36012204]; CLTA (BioGRID) [PMID 33961781]; CSTPP1 (IntAct/BioGRID) [PMID 29568061]; CUL3 (BioGRID) [PMID 35563538].
EEA1 interacts with CYLD (BioGRID) [PMID 31067453]; DIABLO (IntAct/BioGRID) [PMID 29568061]; DVL2 (IntAct/BioGRID) [PMID 29568061]; DVL3 (IntAct/BioGRID) [PMID 29568061]; ECPAS (IntAct/BioGRID) [PMID 29568061]; EGFR (IntAct) [PMID 22971756, 24597955]; EIF4G3 (IntAct/BioGRID) [PMID 29568061]; EP300 (BioGRID) [PMID 33742100]; ERBB2 (IntAct/BioGRID) [PMID 16314522]; FAM135A (IntAct/BioGRID) [PMID 29568061]; FAM53B (BioGRID) [PMID 27173435]; FBXO43 (BioGRID) [PMID 34645483]; FBXO45 (BioGRID) [PMID 33961781]; FBXW7 (BioGRID) [PMID 33658012]; FCGR2A (IntAct/BioGRID) [PMID 26186194, 28514442]; FGFR3 (IntAct) [PMID 34591642]; FHIP2B (IntAct) [PMID 34882091]; FLT1 (IntAct) [PMID 23799140]; FUOM (IntAct/BioGRID) [PMID 28514442]; GAPVD1 (IntAct/BioGRID) [PMID 29568061]; GBA1 (BioGRID) [PMID 34644545]; GRHL2 (BioGRID) [PMID 35831314]; GRPEL1 (IntAct/BioGRID) [PMID 29568061]; GTPBP4 (IntAct/BioGRID) [PMID 29568061]; GZMB (IntAct) [PMID 21685908].
EEA1 interacts with H2AC18 (BioGRID) [PMID 35271311]; H2AC19 (BioGRID) [PMID 35271311]; H2AC4 (BioGRID) [PMID 27248496]; H2AC8 (BioGRID) [PMID 27248496]; H2BC5 (BioGRID) [PMID 35271311]; H4C1 (BioGRID) [PMID 27248496]; H4C11 (BioGRID) [PMID 27248496]; H4C12 (BioGRID) [PMID 27248496]; H4C13 (BioGRID) [PMID 27248496]; H4C14 (BioGRID) [PMID 27248496]; H4C15 (BioGRID) [PMID 27248496]; H4C16 (BioGRID) [PMID 27248496]; H4C2 (BioGRID) [PMID 27248496]; H4C3 (BioGRID) [PMID 27248496]; H4C4 (BioGRID) [PMID 27248496]; H4C5 (BioGRID) [PMID 27248496]; H4C6 (BioGRID) [PMID 27248496]; H4C8 (BioGRID) [PMID 27248496]; H4C9 (BioGRID) [PMID 27248496]; HAGH (IntAct/BioGRID) [PMID 29568061]; HAUS6 (IntAct/BioGRID) [PMID 29568061]; HNRNPM (IntAct/BioGRID) [PMID 30021884]; HSBP1 (BioGRID) [PMID 33961781]; IFITM1 (BioGRID) [PMID 34709727]; IFITM3 (BioGRID) [PMID 34709727].
EEA1 interacts with IGF1R (BioGRID/HPRD) [PMID 18632619]; IGF2R (IntAct/BioGRID) [PMID 16977309, 29568061]; KDR (IntAct) [PMID 23799140]; KEAP1 (IntAct/BioGRID) [PMID 29568061]; KIF14 (BioGRID) [PMID 31586073]; KIF16B (IntAct) [PMID 17641687]; KIF5C (IntAct/BioGRID) [PMID 29568061]; KPNB1 (IntAct) [PMID 16314522]; KRT37 (BioGRID) [PMID 33961781]; KRT38 (BioGRID) [PMID 33961781]; LAMC3 (HPRD) [PMID 14613930]; LAMP2 (BioGRID) [PMID 34079125]; LAMP3 (BioGRID) [PMID 34079125]; LAMTOR1 (BioGRID) [PMID 34079125]; LOXL2 (BioGRID) [PMID 31409639]; LRBA (IntAct/BioGRID) [PMID 29568061]; LRP2 (IntAct) [PMID 21971085]; LRP6 (IntAct) [PMID 16890161]; LRRC49 (IntAct/BioGRID) [PMID 29568061]; LSM8 (IntAct/BioGRID) [PMID 29568061]; MAPK14 (HPRD) [PMID 16138080]; MARS1 (BioGRID) [PMID 26344197]; MAX (BIND) [PMID 12808131]; MAZ (IntAct/BioGRID) [PMID 29568061]; MBP (BioGRID) [PMID 31184779].
EEA1 interacts with MLLT6 (IntAct/BioGRID) [PMID 28514442, 33961781]; MOB3C (BioGRID) [PMID 37536630]; MRPS12 (IntAct/BioGRID) [PMID 29568061]; MRTFB (IntAct/BioGRID) [PMID 29568061]; MYC (BIND) [PMID 12808131]; MYCBP2 (BioGRID) [PMID 33961781]; NISCH (IntAct) [PMID 23386062]; NSF (BioGRID) [PMID 10458612]; NUP58 (IntAct/BioGRID) [PMID 28514442, 33961781]; OCRL (HPRD) [PMID 16902405]; OLR1 (IntAct) [PMID 24846140]; PARP1 (BioGRID) [PMID 35271311]; PCM1 (IntAct/BioGRID) [PMID 29568061]; PCMT1 (IntAct/BioGRID) [PMID 29568061]; PCNA (IntAct/BioGRID) [PMID 26496610]; PDCD6IP (BioGRID) [PMID 20929444]; PDGFC (IntAct/BioGRID) [PMID 29568061]; PDLIM1 (IntAct/BioGRID) [PMID 29568061]; PDLIM7 (BioGRID) [PMID 35271311]; PIBF1 (IntAct/BioGRID) [PMID 27173435]; PLEKHA4 (BioGRID) [PMID 31091453]; PLP1 (BioGRID) [PMID 31184779]; PPIP5K2 (IntAct/BioGRID) [PMID 29568061]; PPP1R3C (BioGRID) [PMID 26186194]; PRKN (BioGRID) [PMID 35987950].
EEA1 interacts with PROM1 (BioGRID) [PMID 30873590]; PTPN23 (IntAct/BioGRID) [PMID 29568061]; PTPRQ (IntAct) [PMID 27173435]; PXK (BioGRID) [PMID 20086096]; RAB14 (IntAct) [PMID 16962593, 23386062]; RAB22A (IntAct/BioGRID/HPRD) [PMID 11870209]; RAB31 (BioGRID) [PMID 19725050, 24644286]; RAB4A (BioGRID) [PMID 34079125]; RAB5A (BIND/IntAct/BioGRID/HPRD) [PMID 9697774, 10491193, 10720461, 11493665, 11718716, 11870209 and 9 more]; RAB5B (IntAct/BioGRID/HPRD) [PMID 10491193, 12493736]; RAB5C (IntAct/BioGRID/HPRD) [PMID 12493736, 25114243, 25266290, 34079125]; RAB9A (BioGRID) [PMID 34079125]; RABEP1 (BioGRID) [PMID 10458612, 10720461]; RABGEF1 (IntAct/BioGRID) [PMID 10720461, 21685908]; RAF1 (BioGRID) [PMID 36244648]; RANBP1 (BioGRID) [PMID 35271311]; RBM33 (IntAct/BioGRID) [PMID 29568061]; RET (BioGRID) [PMID 29568061]; RHO (IntAct) [PMID 17693260]; RNF167 (IntAct) [PMID 23353890]; RNF2 (BioGRID) [PMID 24457600]; RPN2 (BioGRID) [PMID 36168628]; RPS29 (IntAct/BioGRID) [PMID 29568061]; RRAD (BioGRID) [PMID 25313011]; RRP12 (IntAct/BioGRID) [PMID 29568061].
EEA1 interacts with RSPO3 (IntAct) [PMID 21909076]; RUFY1 (IntAct/BioGRID) [PMID 29568061]; RUFY2 (IntAct/BioGRID) [PMID 29568061]; RUVBL1 (IntAct) [PMID 17353931]; SAMD9 (IntAct) [PMID 24029230]; SAMD9L (IntAct) [PMID 24029230]; SEC13 (IntAct/BioGRID) [PMID 29568061]; SEC16A (IntAct/BioGRID) [PMID 29568061]; SERPINB2 (IntAct/BioGRID) [PMID 28514442, 33961781]; SETD3 (BioGRID) [PMID 35831314]; SFN (BioGRID) [PMID 29880877]; SLC6A15 (IntAct/BioGRID) [PMID 29568061]; SLCO1A2 (BioGRID) [PMID 28514442]; SMARCA1 (BioGRID) [PMID 35271311]; SNRNP27 (IntAct/BioGRID) [PMID 28514442]; SNX27 (IntAct/BioGRID) [PMID 27173435, 31541095]; STX12 (BioGRID/HPRD) [PMID 10458612]; STX6 (BioGRID/HPRD) [PMID 10506127, 34079125]; STX7 (BioGRID) [PMID 34079125]; SYCE1 (BioGRID) [PMID 33961781]; TAF1 (BIND) [PMID 12808131]; TCEA1 (BioGRID) [PMID 35831314]; TCP1 (IntAct) [PMID 24846140]; TGFA (IntAct) [PMID 15016378]; TGFBRAP1 (IntAct) [PMID 25266290].
EEA1 interacts with TMA16 (IntAct/BioGRID) [PMID 28514442]; TMEM237 (BioGRID) [PMID 35831314]; TNK2 (BioGRID) [PMID 18262180]; TOLLIP (BioGRID) [PMID 33545068]; TOM1 (IntAct/HPRD) [PMID 14613930]; TOM1L1 (IntAct) [PMID 19798056]; TP53 (BioGRID) [PMID 12665691]; TPGS1 (IntAct/BioGRID) [PMID 29568061]; TRIM67 (BioGRID) [PMID 36215168]; TRIP13 (BioGRID) [PMID 35831314]; USO1 (HPRD) [PMID 10903204]; USP47 (IntAct/BioGRID) [PMID 28514442]; USP7 (BioGRID) [PMID 36243803]; USP8 (BioGRID) [PMID 29880877]; VCP (BioGRID) [PMID 21556036]; VIRMA (BioGRID) [PMID 29507755]; VPS18 (BioGRID) [PMID 35831314]; VPS35 (BioGRID) [PMID 29891722]; VPS45 (IntAct/BioGRID) [PMID 29568061]; WASHC1 (BioGRID) [PMID 29891722]; WDR76 (BioGRID) [PMID 27248496, 31353912]; ZFYVE16 (IntAct/BioGRID) [PMID 14613930, 29568061]; ZFYVE9 (IntAct/BioGRID) [PMID 17693260, 29568061]; ZNRF2 (BioGRID) [PMID 33961781]; ZRANB1 (BioGRID) [PMID 35944360].
EEA1 is in a complex with RAB5A (CORUM) [PMID 15782196, 16143105]; VPS11 (CORUM) [PMID 16143105]; VPS16 (CORUM) [PMID 16143105]; VPS18 (CORUM) [PMID 16143105]; VPS39 (CORUM) [PMID 16143105].